GO term: regulation of systemic arterial blood pressure by renin-angiotensin
Species: Canis lupus familiaris
Database: Gene Ontology annotations
Description: The process in which renin-angiotensin modulates the force with which blood passes through the circulatory system.
Identifier: GO:0003081
Synonyms: blood pressure regulation by renin-angiotensin
Parent terms: is a regulation of systemic arterial blood pressure by hormone
Child terms with annotated genes: regulation of systemic arterial blood pressure by circulatory renin-angiotensin (9); regulation of blood volume by renin-angiotensin (1); maintenance of blood vessel diameter homeostasis by renin-angiotensin (3)
Aspect: biological process
Evidence codes: IEA electronic annotation

Genes annotated directly: involved in, IEA (4):
ACE, ACE2, AGT, ENPEP

Further genes annotated to more specific terms (8):
ATP6AP2, EDNRB, SERPINF2, CPA3, ANPEP, REN, PRCP, AGTR1
